response to pyrethroid
Homo sapiens, Gene Ontology annotations

Any process that results in a change in state or activity of a cell or an organism (in terms of movement, secretion, enzyme production, gene expression, etc.) as a result of a pyrethroid stimulus. Pyrethroids are a group of growth regulators, analogous to insect juvenile hormones, that interfere with the development of insect larvae and are used in the control of insects that are harmful in the adult stage.

Identifier: GO:0046684
Parent terms: is a response to insecticide
Aspect: biological process
Evidence codes: IEA electronic annotation

Genes annotated directly (1):
- SCN2B (sodium voltage-gated channel beta subunit 2): involved in, IEA
